# bisindolylmaleimide iv

Organism: Homo sapiens
Source: DSigDB
Evidence: Therapeutic Target Database

Inhibitor (24):
- AKT1 (AKT serine/threonine kinase 1)
- AKT2 (AKT serine/threonine kinase 2)
- AKT3 (AKT serine/threonine kinase 3)
- CCNB1 (cyclin B1)
- CDK1 (cyclin dependent kinase 1)
- CHEK1 (checkpoint kinase 1)
- LCK (LCK proto-oncogene, Src family tyrosine kinase)
- MAPK1 (mitogen-activated protein kinase 1)
- MAPK11 (mitogen-activated protein kinase 11)
- MAPK12 (mitogen-activated protein kinase 12)
- MAPK14 (mitogen-activated protein kinase 14)
- MAPK8 (mitogen-activated protein kinase 8)
- PRKAR1A (protein kinase cAMP-dependent type I regulatory subunit alpha)
- PRKCA (protein kinase C alpha)
- PRKCB (protein kinase C beta)
- PRKCD (protein kinase C delta)
- PRKCE (protein kinase C epsilon)
- PRKCG (protein kinase C gamma)
- PRKCQ (protein kinase C theta)
- PRKCZ (protein kinase C zeta)
- ROCK1 (Rho associated coiled-coil containing protein kinase 1)
- RPS6KB1 (ribosomal protein S6 kinase B1)
- SGK1 (serum/glucocorticoid regulated kinase 1)
- SIRT1 (sirtuin 1)
